Set: drug-induced liver injury; precursor cell lymphoblastic leukemia-lymphoma
Species: Homo sapiens
Database: Harmonizome dataset GAD Gene-Disease Associations
Description: disease cluster belonging to disease group cancer (Genetic Association Database)
Set type: disease
Association: gene-disease associations curated from genetic association studies
Measurement: genetic association by data aggregation from genome-wide association and other genetic association studies

Genes (10):
ABCG2, ARHGAP24, GSTM1, GSTP1, GSTT1, KCNIP4, MTHFR, PARD3B, RASGRP1, SLC13A1
